ZBTB45 (zinc finger and BTB domain containing 45)
Homo sapiens, ChEA3 tissue library, ovary

Content: genes co-expressed with the factor in samples of this tissue

Co-expressed genes (300):
VEGFB, ZAP70, TBC1D22A, COPE, RABEP2, GAK, MAFK, HBA1, CORO1A, D2HGDH, SBF1, CSK, FZR1, MAPK9, ATP2A3, PEPD, KMT2B, VPS51, SCNN1D, MS4A2, FCGR2A, ANAPC2, IGHG2, CTDP1, PLXNB2,
CCL19, INF2, MED16, NCOR2, MNT, CD79B, KLHL26, DLGAP3, GRK2, CCL21, PTPRCAP, RAI1, MTSS2, TNFRSF4, GGA2, CARMIL2, PCNX3, HNRNPA1L3, RNH1, TRABD, LRP3, SEPTIN1, MMP9, SNX8, PRKD2,
NHSL2, CXXC1, RP5-877J2.1, FBLN2, DGKQ, LIMD2, ARHGAP45, HDAC5, RNF44, ZNF446, MEF2D, HAUS5, NFATC1, TYMP, MN1, H2BP1, CACNA1H, LZTR1, CD68, RMND5B, DPYSL5, RARA, BCRP4, REXO1, HCFC1,
ZDHHC8, GABRE, PDLIM2, CD7, NPEPL1, DBNL, RASAL3, GMPPB, OBSCN, RASSF1, CDK18, HINT3, CBFA2T3, CD22, CTDSP1, NOTCH1, ACAP3, PARP10, SETD1A, CPNE1, DGKA, PLXNA1, TMEM129, TNK2, HAPLN3,
CTBP1, AJM1, CTXN1, CH17-60O17.4, ADRA2A, NLRC5, RASGRP2, NLRC3, TESK1, SOD3, LRRC32, PRR12, CDC5L, FXYD6, IRF8, FBXL14, EHMT1, MED24, PNPLA6, SPHK2, MIB2, TMEM25, FCMR, MECP2, TMC8,
SHANK3, IGLV4-69, CARD11, CTD-2085J24.5, CD27, RP11-63E16.1, LEMD2, RUNX3, RAC2, HLX, MAU2, HHIPL1, KIAA2013, GLI4, SETP8, PIGL, XXBAC-BPG246D15.9, DDTP1, SCAND3, RP11-1217F2.1, FAM180B, TSSK1A, ARVCF, CCDC88C, PHB1P18,
TBC1D10C, SLC22A20P, SRCAP, SDF2L1, BTBD2, SART1, RAB11B, GDPD5, HES7, PKN1, DNAAF5, WFS1, ABCA2, PPP1R9B, BAK1P2, ADGRA2, ADCY7, SETD1B, AC018738.2, SGSH, TBCD, GRAP, LRRC56, FKBP8, SH3TC1,
HDAC10, MYO9B, RBM33, TTYH3, PLEKHM2, LMF2, ARHGAP33, BCL11B, LMNA, CHST12, CLIC6, PRMT2IP, MGAT3, ATP13A2, TECPR1, ABTB1, TRBC1, MYO1G, AKT1, APBA3, ADGRG5, RNPEPL1, ATP13A1, ITGAL, OR7A15P,
GSE1, TNFSF12, ARHGAP4, CYBC1, CCN5, GIGYF1, FBN3, DTX2P1, DOCK6, IGHA1, ZNF710, MINK1, AHDC1, SDHAP2, STAB1, PACS2, IL9RP3, ZNF324, RP11-666F17.2, ACTR1B, STK25, ZNF75A, ANO9, S1PR4, TMEM201,
PLXND1, TEDC1, CARNS1, SASH3, ELL, OR2B11, DVL1, PASK, ELOF1, SIPA1, UPF1, POM121, FAM174C, MGAT4B, PKD1P5, MOB2, PIGQ, DNAJC5, RP11-61D1.3, CLDN5, LFNG, AKNA, FOXK1, SEPTIN5, WDR24,
AC016739.2, BOLA2B, GRK6, KLHDC4, SPDYE5, ESCO1, ATG4D, BAZ2A, ZNF276, MTG1, PANK4, CLPTM1, KDM4B, CORO7, CACTIN, MEGF6, PEX14, TP53I11, SELPLG, TNFRSF25, CTB-133G6.1, WDR90, AQP8, MTCL2, SPEG,
MRPL55, BCL9L, MICAL3, IGLL5, IKZF1, PPP1R12C, DMWD, RP13-128O4.3, TBC1D17, CD3E, PSMB10, IGLV9-49, ASPNAT, MAP1S, DMPK, NRROS, KCNJ12, ENGASE, B4GALT7, UBAP2L, TRPM5, ZNF526, ERF, NGFR, RBM38
